Gene set: mitochondrial respiratory chain complex I (GO:0005747)
Species: Caenorhabditis elegans
Database: WormEnrichr library GO Cellular Component GeneRIF Predicted zscore
Set type: genes predicted for the term from their co-expression with genes already linked to it

Genes (200):
acdh-9 acl-7 acs-14 acs-5 adah-1 adk-1 ads-1 adt-2 alh-1 alh-12 alh-5 alh-6 ampd-1 anmt-2 apy-1 arrd-14 asb-2 asg-2 atn-1 atp-5 bas-1 bca-2 bckd-1B C14B9.10 C16A3.5
C23G10.2 C23H3.2 C46G7.1 C46G7.2 C54D10.3 cah-3 cgr-1 cisd-3.2 cps-6 cpz-2 cri-3 csq-1 cyc-1 cyc-2.1 cyn-1 cytb-5.1 cytb-5.2 daf-22 dap-3 dhs-28 dlat-2 dlst-1 eif-3.F eif-3.G elo-1
elo-2 eppl-1 exc-15 F08F8.7 F09E5.3 F36A2.3 F36A2.7 F40A3.6 F40F8.4 F45E12.5 F54A3.5 F54D5.7 F55A11.6 F58F12.1 famh-136 far-8 faxc-2 gas-1 gcsh-2 gcst-1 glt-1 gob-1 got-1.2 gpd-2 gpd-3
gst-26 gst-27 gst-36 gta-1 gyg-1 haf-4 haf-9 har-1 hlh-11 hpd-1 hpo-8 idhb-1 idhg-2 ifb-2 ifc-1 inx-16 ipgm-1 ipla-7 K02D10.1 K05C4.2 K07F5.15 K09E2.3 K09G1.1 K11D9.3 K12H4.5
kdp-1 lbp-6 lep-5 let-754 lpd-5 mai-2 mev-1 mif-2 mlc-1 mlc-2 moma-1 mpc-1 mrpl-22 mrpl-37 mrpl-41 mrps-11 mrps-12 mrps-14 mrps-18B mrps-27 mrps-5 mrps-6 mxl-3 ncx-1 ndua-12
ndub-10 ndub-5 ndub-8 nduf-11 nduf-6 nduf-9 ndus-8 nduv-2 nep-22 nfs-1 nrfl-1 nspg-13 nuo-2 pcp-1 pdhb-1 pho-1 pho-4 pmt-1 ppm-2 prdx-3 pxmp-4 pyp-1 R07E3.1 R119.3 R144.12
R53.4 ras-2 ril-1 rpl-14 rpl-22 rpl-27 rpl-32 rps-11 rps-14 rps-15 rps-16 rskn-2 scav-1 sir-2.2 slc-25A18.1 slc-25A37 slc-36.2 spds-1 spig-11 srlf-32 strt-10 T08B1.1 T11B7.5 T12B3.3 T27E9.2
tald-1 tba-4 test-1 timm-23 tpi-1 ttr-18 ucr-1 ucr-2.1 ucr-2.2 upb-1 vha-1 vha-16 vha-20 vha-4 vha-6 W04E12.7 Y15E3A.4 Y32F6A.4 Y47G6A.22 Y54E10A.17 Y54F10AM.8 Y69A2AR.18 zig-12 ZK1321.4 ZK809.8
